# nervous system process (GO:0050877)

Organism: Rattus norvegicus
Source: miEAA, GO Annotations indirect mature

microRNAs (1):
rno-miR-34a-5p
